COL6A4P1 (Homo sapiens): relations recorded in curated interaction databases

COL6A4P1 interacts with VIRMA (BioGRID) [PMID 29507755].